Organism: Homo sapiens
Source: miEAA, miRTarBase mature

microRNAs (3):
hsa-miR-1-3p, hsa-miR-148b-3p, hsa-miR-877-5p

microRNA set: USP33
